Organism: Homo sapiens
Source: Harmonizome dataset TargetScan Predicted Conserved microRNA Targets
Set type: microRNA
Association: target gene-microRNA associations predicted using conserved miRNA seed sequences
Measurement: association by computational motif search

Genes (190):
TOB2, TSPAN17, CSTPP1, PDIA4, METTL4, NHSL3, RRP1B, CEP44, KPNA6, PLEKHG2, SULF1, CHIT1, SBDS, SSH2, KCNIP2, TENT4B, ANGPT4, GOLT1A, SOX7, MAPK1, CBL, DCX, CD226, SLC39A9, HSPA12A,
EIF4G3, DACT1, BMP2, SPEG, GSDMC, SFT2D3, NEUROD1, IPO9, OTUB2, FOXG1, MAPK1IP1L, NPAS4, KCND1, MED19, IQSEC2, CACNA2D4, RBMS1, PLAGL2, ARRDC2, CDC40, LBX2, XPNPEP3, ZNF71, QSER1, CD3G,
MAFG, ZNF652, SRSF10, TBL1XR1, PAPOLA, PAX8, PDIK1L, TLK2, ZDHHC9, SPEM2, DLAT, HDAC4, SH3TC2, LENG9, DYRK1A, TOLLIP, RIT1, FKBP5, MED12L, GRSF1, SLC38A1, TRAF3, PSMA5, ATG12, TMCO1,
VAT1L, PHC3, CRLF3, PAPOLG, PAPPA, SPOPL, SOX6, ADD2, PARVA, RALGAPB, MRTFB, PRELID2, SAR1A, ZNF805, NFRKB, EFNA5, H3-3B, SLC2A1, SEC63, PDE1B, MREG, UBE2W, RORA, RASGRF1, ZNF182,
PSD3, GPM6B, COQ10B, CAMKK2, SLC30A8, DDX3X, WDR37, XPO5, TRIL, DCAF12, ENAH, KSR1, FZD5, SUFU, RNF144B, SYT12, GLS, CBX5, SHANK3, RBMS3, NFX1, SRSF3, SEMA4D, FRMPD4, TMEM129,
MPHOSPH8, IGDCC3, FBXL20, VAT1, NSFL1C, PRR29, MNT, DUSP8, ZNF507, REST, SCN5A, HAPSTR1, KLHL5, FAM234B, CREBRF, ABR, SLC26A9, RIMS4, WNT10A, C6orf89, CUEDC1, JADE2, NODAL, IGF1, TBX6,
GRB2, LSM8, CSRNP3, KLF15, BMP8B, RBM14, PURB, KMT5A, C1orf21, ANKRD52, CALN1, PAG1, IGF1R, ALPK3, FBXO33, BRD3, CSNK1G1, EPG5, BCL2L2, NXPE3, MEF2D, MOCS1, RNF41, NUFIP2, GNAT1,
PIK3R3, OTUD7B, TANC2, VANGL1, RANBP10, AAK1, MTF1, SARM1, TFCP2L1, LPP, ELFN2, DBT, LDLRAD2, SPIN3, GIPC3

Gene set: hsa-miR-378i
Link: http://www.targetscan.org/cgi-bin/targetscan/vert_70/targetscan.cgi?mirg=hsa-miR-378i
